Organism: Mus musculus
Source: Alliance of Genome Resources curated wild-type expression
Aspect: anatomical structure

Genes expressed here (2):
- Adgrl2 (adhesion G protein-coupled receptor L2): (TS22, RNA in situ) PMID:42105753
- Tenm3 (teneurin transmembrane protein 3): (TS22, RNA in situ) PMID:42105753

Structure: L2 dorsal root ganglion
Identifier: EMAPA:25165
Parent terms: is a lumbar dorsal root ganglion
